# response to fructose

Organism: Escherichia coli K-12
Source: Gene Ontology annotations
Aspect: biological process
Evidence codes: IEA electronic annotation

Any process that results in a change in state or activity of a cell or an organism (in terms of movement, secretion, enzyme production, gene expression, etc.) as a result of a fructose stimulus.

Genes annotated directly (1):
- cra (DNA-binding transcriptional regulator Cra): involved in, IEA

Identifier: GO:0009750
Synonyms: response to fructose stimulus
Parent terms: is a response to hexose
